Ganglioside GM2 activator (GM2A)
Therapeutic Target Database, clinical trial target

Gene: GM2A
Synonyms: Sphingolipid activator protein 3; SAP3; Ganglioside GM2 activator isoform short; GM2AP; GM2A; Cerebroside sulfate activator protein
Function: The large binding pocket can accommodate severalsingle chain phospholipids and fatty acids, GM2A also exhibits some calcium-independent phospholipase activity. Binds gangliosides and stimulates ganglioside GM2 degradation. It stimulates only the breakdown of ganglioside GM2 and glycolipid GA2 by beta-hexosaminidase A. It extracts single GM2 molecules from membranes and presents them in soluble form to beta- hexosaminidase A forcleavage of N-acetyl-D-galactosamine and conversion to GM3.

Drugs by highest clinical status
Phase 1/2: BIW-8962
